microRNA set: positive regulation of dopamine uptake involved in synaptic transmission (GO:0051586)
Species: Mus musculus
Database: miEAA, GO Annotations indirect mature

microRNAs (10):
mmu-miR-181a-5p mmu-miR-697 mmu-miR-466f mmu-miR-466i-5p mmu-miR-466k mmu-miR-324-3p mmu-miR-24-3p mmu-miR-875-3p mmu-miR-466d-5p mmu-miR-466l-5p
